CPXCR1 (CPX chromosome region candidate 1)
Homo sapiens, ChEA3 tissue library, retina

Content: genes co-expressed with the factor in samples of this tissue

Co-expressed genes (300):
DPEP3, OR8J1, SPRR4, SAGE4P, POM121L3P, IGLC2, CTD-2557P19.4, OR7E129P, LPAR4, WAS, RP11-24M17.5, AC084121.17, IGHG2, MTCYBP23, DMP1, HNRNPA3P5, GSTA9P, PLA2G2F, RPSAP27, IGLV3-1, RP11-1113L8.7, C17orf78, RP11-989E6.11, EIF3LP3, POTEM,
MTCO1P31, OR4C13, WASF1P1, OR7E10P, MCEMP1, TAS2R60, NAA11, MTATP6P31, MTND1P9, SUN5, AC115283.1, ANKRD18DP, HSPD1P5, AC012454.4, PABIR3, IGKJ2, GPR65, KLK14, DEFB108A, RP11-512F24.1, ASB11, VNN2, HMGB3P18, TXNDC2, LYPD4,
RAC1P1, MTCYBP12, USP17L15, SKAP1, WFDC8, ACSM1, RP11-147B8.4, CTBP2P1, OR4A5, KIR2DL1, RP11-511P7.4, TNN, PADI4, SLC15A5, IL24, CAPN8, MTCO1P4, IGHVII-28-2, MTND1P7, RP11-101E19.7, ACSBG2, HNRNPA3P9, RP11-76N22.1, RANP7, MTND4LP1,
OR4C4P, CYP2G1P, GAPDHP76, RP11-681L4.2, REG4, TRAV14DV4, OR7E121P, CDC27P3, RP11-188P8.3, PATE3, MTND6P15, LILRB2, PRKAR1AP1, RP11-313I2.7, PNLIP, MTND2P39, TMED11P, IFNG, BPIFA3, MTND2P31, OR7A10, RP11-178C3.6, HMGB1P4, MTND2P15, SLC25A35,
CENPUP1, RP11-93I21.2, MTND5P29, RPL36P16, C1orf146, RP11-809N15.3, PRORY, IGKV2D-10, IGHG3, CTD-3105H18.14, GLUD1P4, IGHV5-51, NXPE4, ZNF804B, FAM194C, TMPRSS15, CTC-258N23.3, MTCO3P42, IGHA1, RP11-104H15.12, TMC1, KYNUP3, MTND1P35, RP11-665E10.1, LINC00431,
RPS7P2, UGT3A1, UOX, HNRNPA1P76, RP11-452D2.2, OR2T7, IGKV3-20, TRIM60P19, RP11-449H3.1, RP11-331O9.2, GTF2IP7, DAO, LILRA5, RPL23AP66, CTB-167G5.6, MTND1P4, MTND5P12, IGLV2-14, MTND4P27, DAPP1, OR7E62P, CD300LF, IGLV2-11, RP11-629F19.1, TMPRSS6,
ARGFXP2, HTR3C, IPCEF1, IGHV3OR15-7, TRIM15, MAP3K19, C16orf78, RP11-368M16.6, DNAAF1, RP11-328C8.2, MS4A1, ABCC13, MMP20, RP11-17M15.2, DLX6, RP11-618I10.1, RP11-1217F2.19, IGKV3D-25, HMGB3P3, OR4K3, MUC4, PDLIM1P2, MTND4P33, CEP170P1, PDZD9,
OR7A17, FKBP1C, LRRC37A11P, RNASE11, MS4A15, OOSP2, BTNL8, BX072566.1, SRRM1P3, DNASE2B, IGHV1-12, HSPD1P9, MTCO2P24, TMEM150B, FAM90A24, ZIK1P1, COG6, RP11-864N7.1, HSPD1P3, MTATP6P13, CDC27P2, MTCYBP11, LRRC71, SDR16C6P, USP17L9P,
FOXI2, CYP2AB1P, LBP, IGSF22, EPSTI1, OR5BS1, RP11-304C12.4, TRAV9-2, BNIP3P37, MLIP, OR5BE1P, MTND4P17, RP3-401D24.1, MTND3P7, PLEKHD1, MTND2P19, CDNF, ITGAM, MTCYBP3, RP11-463C8.5, RP11-574M7.1, GRIP2, SPIB, S100A7A, LY9,
CATSPERG, SIGLEC14, PTPN7, RP11-231P20.2, DIP2C-AS1, MTND5P11, TRIM51FP, PILRA, RAET1M, UPK1A, AKAP3, RP11-79M21.3, OR10Q2P, OR7E1P, GOLGA6L6, IGLV2-23, MTCO1P1, RP11-510I21.1, WBP1LP1, SPDYE21, MTND2P38, AC005077.8, DEFB129, OR10G6, MTND4LP3,
KIR3DL2, HSH2D, SLC22A7, ANKRD44, TRPV6, ITPRID1, HSPA8P13, RP3-468K18.7, MTND6P24, MTND6P10, PPP1R11P1, RP11-34P1.1, RP11-1016B18.1, FAM182B, SPINK8, AC140725.7, TIGIT, PON3, MTND6P8, DPRXP3, RPL30P6, KCNA7, NCKAP1L, ANP32CP, CDC20B,
IQCF5, FPR2, MUC5AC, MTND5P7, AL672296.1, MAGEB3, RP11-68D16.2, RP11-200A13.1, ADIPOQ, RP13-228J13.8, CHMP1B2P, MUC6, RP11-69H7.2, HAAO, RP11-12A20.7, BEND2, OR5AM1P, VAV1, PROK2, ADAM2, MTCO2P17, OR7E106P, NCF1, C10orf143, TPM4P1
